N-terminal protein amino acid acetylation (GO:0006474)
Danio rerio, FishEnrichr library GO Biological Process 2018

Set type: genes annotated to a Gene Ontology biological process

Genes (10):
- naa20 (N-alpha-acetyltransferase 20, NatB catalytic subunit)
- naa15b (N-alpha-acetyltransferase 15, NatA auxiliary subunit b)
- naa30 (N-alpha-acetyltransferase 30, NatC catalytic subunit)
- naa40 (N-alpha-acetyltransferase 40, NatD catalytic subunit)
- naa50 (N-alpha-acetyltransferase 50, NatE catalytic subunit)
- naa35 (N-alpha-acetyltransferase 35, NatC auxiliary subunit)
- naa60 (N-alpha-acetyltransferase 60, NatF catalytic subunit)
- naa10 (N-alpha-acetyltransferase 10, NatA catalytic subuni)
- naa25 (N-alpha-acetyltransferase 25, NatB auxiliary subunit)
- naa15a (N-alpha-acetyltransferase 15, NatA auxiliary subunit a)
